Organism: Mus musculus
Source: Alliance of Genome Resources disease annotations
Evidence codes: IEA electronic annotation; TAS traceable author statement

Associated genes (1):
- Serpinf2 (serine (or cysteine) peptidase inhibitor, clade F, member 2): implicated, TAS (Serpinf2<tm1Hrl>) PMID:10318667; TAS (Serpinf2<tm1Hrl>) PMID:10090937 | implicated via orthology, IEA based on SERPINF2 (Hsa)

Disease: alpha-2-plasmin inhibitor deficiency
A hemorrhagic disease that has material basis in mutation in the PLI gene. It is characterized by a hemorrhagic tendency presenting from childhood with prolonged bleeding and ecchymoses following minor trauma and spontaneous bleeding episodes.
Identifier: DOID:0060601
Synonyms: antiplasmin deficiency; anti-plasmin deficiency, congenital; antiplasmin deficiency, congenital; plasmin inhibitor deficiency; SERPINF2-related condition
Parent terms: is a autosomal recessive disease; is a hemorrhagic disease
